COR-L105
Homo sapiens, Harmonizome dataset COSMIC Cell Line Gene CNV Profiles

Set type: cell line
Association: gene-cell line associations by copy number variation of gene across cell lines
Measurement: copy number variation by microarray

Low copy number (5):
- LARGE-AS1 (LARGE antisense RNA 1)
- TEX13A (testis expressed 13A)
- RPA4 (replication protein A4)
- DIAPH2 (diaphanous related formin 2)
- CNTNAP3B (contactin associated protein family member 3B)
